Gene set: PMC7882032 F4
Species: Homo sapiens
Database: Enrichr library PFOCR Pathways 2023
Study: PMC7882032
Set type: genes read from a pathway figure of a published paper
Resource: https://pfocr.wikipathways.org/

Genes (9):
ATM, ATR, IGF1, MDM2, PTEN, SESN1, SESN2, TSC1, TSC2
